ETV3 (ETS variant transcription factor 3)
Homo sapiens, DoRothEA, low-confidence levels D and E

Confidence scale: A (highest, curated) to E (lowest, predicted from motifs or co-expression)

Confidence E, negative mode of regulation (758):
AADAT, ABHD17B, ABHD17C, ABRAXAS2, ACAA1, ACBD3, ACOT8, ACOX3, ACTR2, ACTR3, ACVR1B, ADAM17, ADNP2, ADPRS, ADSS2, AFF4, AKIRIN1, AKT1S1, ALKBH3, AMMECR1L, ANAPC15, ANKRD42, ANTKMT, AP1B1, AP1G1,
AP1M1, AP2S1, API5, APOM, APPL2, AQR, ARAP2, AREG, ARF6, ARFIP1, ARID4A, ARIH2, ARL5B, ARL6IP1, ASXL2, ATMIN, ATP13A1, ATP1B3, ATP2A2, ATXN1L, ATXN2, AURKAIP1, AVPR2, AZI2, B3GNT2,
B3GNT5, BACH1, BAG5, BAG6, BAZ1B, BCAS2, BCL10, BCL2L13, BCOR, BEGAIN, BFAR, BICD2, BLOC1S6, BNIP2, BRCC3, BRF2, BTBD9, BUD31, BZW1, C21orf91, C2CD3, C2orf42, C2orf68, C3orf38, C5orf22,
C9orf40, CAPZA1, CARD8, CASP3, CAST, CBLL1, CCDC174, CCDC47, CCDC9, CCNJ, CCNK, CCNT1, CCNYL1, CCP110, CCT5, CDC37L1, CDC42, CDC42BPB, CDC45, CDCA4, CDH4, CDK13, CDV3, CEBPZ, CEP95,
CERK, CFAP57, CFAP99, CGGBP1, CHAMP1, CHD1, CHD7, CHD8, CHMP1A, CHMP1B, CHUK, CIB1, CKAP5, CKS1B, CLCA1, CLINT1, CLK2, CLP1, CLPB, CLSTN1, CMTM6, CNOT1, CNOT6, CNTROB, COG3,
COG4, COL4A4, COQ10B, CPEB4, CPNE3, CPSF3, CRKL, CRYBG3, CSNK1A1, CSNK2A1, CTDNEP1, CTNNB1, CTR9, CTTN, CUL3, CUL4B, CX3CR1, CYB561, CYLD, CYREN, DAD1, DAPK3, DAXX, DAZAP2, DBR1,
DCAF7, DCLRE1B, DCP1A, DCUN1D3, DDOST, DDX10, DDX18, DDX21, DDX39B, DDX3X, DDX5, DDX6, DHFR2, DHRS7C, DHX36, DIS3, DISP1, DLST, DMAP1, DMD, DNAAF5, DNAJA2, DNAJC7, DNTTIP2, DPP8,
DR1, DSP, DSTYK, DUSP5, EAF1, EBNA1BP2, EDEM1, EDRF1, EFCAB14, EGR3, EID2, EIF1AD, EIF2A, EIF3A, EIF3G, EIF4A3, EIF4E, EIF4E2, EIF5, EIF5A, ELAVL1, ELF1, ELOA, ELP5, EMC3,
EME1, ENTPD7, EPB41, EPHA2, ERAP1, ERI2, ERVK3-1, ETF1, EVC2, EXOC8, EXOSC4, EXPH5, EYA3, F2RL1, FAF2, FAM168B, FAM32A, FASTKD5, FBXL6, FBXO28, FBXW2, FMR1, FRA10AC1, FTHL17, FYTTD1,
FZD6, G3BP2, GABPB1, GABRA1, GABRB3, GAN, GAREM1, GATAD1, GCC1, GNAI3, GNL1, GNPTG, GON4L, GOSR1, GPAA1, GPD2, GSK3B, GTF2B, GTF3C4, GTPBP4, HAL, HAUS2, HBEGF, HCCS, HDAC4,
HDGFL1, HECTD1, HFM1, HIPK1, HMCES, HMGB1, HMGCR, HNRNPA0, HNRNPD, HNRNPH2, HNRNPU, HOMER1, HPS5, HSPA13, HSPA4, ICE1, IDI1, IER5, IFFO2, IGF2BP2, IL1B, INO80B, IRF6, ISG20L2, ISY1,
ISY1-RAB43, ITGB1BP1, ITIH4, ITPRIPL2, JMJD6, KATNA1, KBTBD2, KBTBD4, KCTD10, KCTD20, KDM2A, KDM5A, KDM6B, KIAA0232, KICS2, KIFC1, KLC2, KLF10, KLF3, KLF5, KLHL15, KLHL18, KMT5A, KRAS, KTI12,
L1CAM, LAMB3, LDAH, LEFTY1, LEMD1, LEMD3, LENG8, LLPH, LMTK2, LRRC49, LUZP1, LUZP6, LYPD3, LYRM1, M6PR, MAGEA10, MAGED1, MAP3K7, MAPK1IP1L, MAPK6, MAPK7, MAPK8IP3, MAPK9, MBD1, MCL1,
MCM3AP, MCM4, MCRIP1, MCRS1, MDH2, MED1, MED13, MED18, MED8, MEIS3, METTL23, MGME1, MIB2, MIDN, MIEF1, MINDY3, MLEC, MMP1, MOB1A, MON1B, MPHOSPH10, MPZL3, MRM2, MRPL27, MRPL3,
MSH3, MTA2, MTDH, MTF1, MTMR1, MTMR12, MTMR4, MTOR, MTPN, MUS81, N4BP1, NAA15, NAA40, NAA50, NAF1, NCAN, NCOA4, NDC1, NDFIP2, NDOR1, NDUFA13, NDUFS7, NEK8, NF1, NFKB1,
NGRN, NIF3L1, NIPBL, NKIRAS2, NOLC1, NOMO2, NOP10, NOSIP, NOTCH2, NRAS, NRIP1, NSMCE1, NSUN2, NSUN3, NSUN5, NTHL1, NUBP2, NUDT1, NUDT12, NUDT21, NUP153, NUP50, NUP54, NUTM1, NXN,
NXT2, ODAD3, ODAD4, OGFOD2, OGG1, OPA1, OSBP, OSBPL11, OTUD5, OTUD6A, OTULIN, OXSR1, PAFAH1B2, PANK3, PARG, PATL1, PCGF1, PDAP1, PDE12, PEX11A, PHAX, PIGA, PIGN, PIH1D1, PIP5K1A,
PITPNA, PLAA, PLAGL2, PLEKHB2, PLOD3, PNKP, PNPLA8, POGK, POLR1F, POLR2A, POLR2B, POLR2C, POM121, POM121C, POP5, PPIL1, PPIL3, PPME1, PPP1R15B, PPP1R2, PPP1R9A, PPP2CA, PPP4R1, PRC1, PRDM4,
PRDX5, PRKAG1, PRKAR2A, PRKCSH, PRKDC, PRPF19, PRRC2C, PRRG2, PRRG4, PSEN1, PSMC2, PSMD12, PTK2B, PTPN1, PTPN13, PTPRE, PTRH2, PYCR2, PYM1, PYROXD1, RAB11FIP1, RAB14, RAB22A, RAB35, RAB5A,
RAB7A, RAC1, RALGAPB, RANBP2, RAP2B, RAP2C, RASGRP1, RB1, RBAK, RBAK-RBAKDN, RBM12, RBM8A, RBMXL1, RCOR1, REEP3, REL, RELA, REST, REXO5, RFC4, RGL2, RHOT2, RIT1, RNF111, RNF133,
RNF139, RNF141, RNF167, RNF168, RNF40, RNF6, RPL19, RPL7L1, RRM1, RSPRY1, RTF1, SAR1A, SBNO2, SCAND3, SCOC, SCYL2, SDE2, SDHD, SEC23IP, SEC24C, SELENOI, SERINC5, SERPINB9, SERTAD3, SF3B3,
SFPQ, SFT2D2, SGPP2, SH2B3, SHOC2, SHQ1, SIN3A, SKIL, SLBP, SLC25A11, SLC25A44, SLC25A46, SLC26A11, SLC30A6, SLC33A2, SLC35E1, SLC35H1, SLC39A13, SLC52A2, SLC71A1, SLC71A2, SLC9A6, SLK, SMG8, SMIM26,
SNIP1, SNRPB, SOCS4, SP1, SPAM1, SPATA33, SPG11, SPIN2A, SPRTN, SPTLC1, SPTY2D1, SRBD1, SRP72, STK11IP, STK24, STX12, STYXL1, SUB1, SULT1A3, SULT2B1, SUPT16H, SUZ12, SYAP1, SYNCRIP, SZRD1,
SZT2, TACC2, TAF13, TAF1C, TAF2, TAF5L, TASP1, TBCC, TCF20, TCF7, TEFM, TENT2, TET3, TFCP2, TFG, TFIP11, TGFBR1, TGOLN2, TGS1, THAP10, THOC5, TIGD1, TIGD4, TIMM29, TIMM8B,
TIMMDC1, TIPARP, TLR1, TMBIM6, TMEM167A, TMEM183A, TMEM203, TMEM33, TMEM67, TMEM87A, TMEM9B, TMX1, TMX3, TNKS2, TNRC6A, TNS4, TOMM20, TOMM40, TOP1, TOP2B, TP53BP2, TP53I13, TPX2, TRA2B, TRAPPC1,
TRIB1, TRIM35, TRIM46, TRIM60, TRIP12, TRMT10C, TSC2, TSC22D2, TSPAN31, TSPYL1, TSR3, TSSC4, TSSK6, TTC23L, TTPAL, TTYH2, TUBB3, TUBGCP4, U2SURP, UBAC1, UBE2F, UBE2K, UBE2N, UBE3C, UBLCP1,
UBQLN1, UBR4, UBR7, UFD1, UGGT2, USP1, USP30, USP38, USP39, USP6NL, USP7, USP8, USP9X, USPL1, UTP15, UTP23, UTP3, VAMP7, VEZF1, VIRMA, VMA21, VMP1, VPS26A, VPS26B, VPS37B,
VPS37C, VPS4B, VPS53, WAPL, WASHC5, WBP11, WDFY1, WDR1, WDR26, WDR3, WDR35, WDR36, WDR37, WDR43, WDR47, WDR82, WDR93, WNK1, WRAP53, XRCC4, XRCC5, YBEY, YES1, YIPF2, YJEFN3,
YME1L1, YRDC, YTHDF2, YTHDF3, YWHAZ, ZBTB11, ZBTB2, ZBTB21, ZBTB33, ZBTB35, ZBTB43, ZBTB6, ZC3H12A, ZC3H13, ZC3HAV1, ZDHHC5, ZFHX3, ZFP3, ZFYVE16, ZIK1, ZNF12, ZNF134, ZNF155, ZNF165, ZNF175,
ZNF184, ZNF197, ZNF221, ZNF222, ZNF223, ZNF230, ZNF267, ZNF274, ZNF281, ZNF284, ZNF304, ZNF316, ZNF397, ZNF461, ZNF57, ZNF585A, ZNF585B, ZNF623, ZNF653, ZNF699, ZNF770, ZNF780A, ZNF79, ZNF800, ZNF837,
ZNF852, ZNF875, ZNFX1, ZNHIT2, ZSCAN29, ZSWIM3, ZSWIM6, ZSWIM9
